GO term: aminophospholipid translocation
Species: Homo sapiens
Database: Gene Ontology annotations
Description: The movement of an aminophospholipid molecule from one leaflet of a membrane bilayer to the opposite leaflet.
Identifier: GO:0140331
Parent terms: is a aminophospholipid transport; is a phospholipid translocation
Aspect: biological process
Evidence codes: IDA direct assay; IEA electronic annotation; ISS sequence or structural similarity

Genes annotated directly (2):
- ATP8A1 (ATPase phospholipid transporting 8A1): involved in, IDA PMID:31416931; ISS
- ATP8A2 (ATPase phospholipid transporting 8A2): involved in, ISS

Genes annotated directly: involved in, IEA (5):
- CDC50B (cell division cycle 50 P4-ATPase accessory subunit B)
- ATP8B1 (ATPase phospholipid transporting 8B1)
- ATP11A (ATPase phospholipid transporting 11A)
- ATP11C (ATPase phospholipid transporting 11C (ATP11C blood group))
- CDC50A (cell division cycle 50 P4-ATPase accessory subunit A)

Complexes and other annotated entities (4):
- ATP11A (ATPase phospholipid transporting 11A)
- ATP11C (ATPase phospholipid transporting 11C (ATP11C blood group))
- ATP8A1 (ATPase phospholipid transporting 8A1): involved in, IDA PMID:31416931; ISS
- ATP8A2 (ATPase phospholipid transporting 8A2): involved in, ISS
